# ZNF710 (zinc finger protein 710)

Organism: Homo sapiens
Source: ChEA3 tissue library, liver
Content: genes co-expressed with the factor in samples of this tissue

Co-expressed genes (300):
UNC119B, MAZ, PDPK2P, SMIM10L2B, CH17-385C13.2, PRMT2IP, CUL9, PPP1R9B, FLRT1, CDIPTOSP, NEURL4, IDSP1, BEND3, PLEKHM2, PDPK1, NANOS1, BCR, ATXN7L3, FBXL19, TCL1B, RGP1, ANKRD36BP1, FAM74A3, PCNX3, H2BP2,
SELENON, DGCR8, ZSWIM8, RHOBTB2, CHFR, SEPTIN7P9, ZNF629, ALX3, MLEC, CTD-2574D22.6, CSNK1G1, MISFA, IL9RP3, AGAP1, OR2A4, EIF4ENIF1, HMGB1P35, BAHD1, ZSWIM9, PPP1R37, ZNRF2P2, RP11-318C24.1, FIGNL2, BMF, ANOS2P,
NPM1P14, STRIP1, RTL1, H1-12P, ZNF133, TRIM17, SETP5, STK35, AC240274.1, ZBTB45P1, EDC4, ERVMER34-1, SPNS1, FAM168A, DNAJC5, ING5, HTT, RPL13, ITPRIPL2, GAPDHS, FBXW8, KRT18P34, PDZK1P1, CHRNB2, RP1-283E3.4,
ZBTB32, KIF1C, GUSBP9, HAPSTR1, CSPG4P11, MTMR3, SPECC1L-ADORA2A, RBBP4P2, TAOK1, UBAP2L, RP11-1277A3.2, VPS11, TMEM191B, MPRIPP1, AC027682.1, CAPN15, SOCS7, TRIOBP, ZNF316, RBM8B, RP11-15H20.8, PCBP2, RP11-458D21.5, GLUD1P2, UBAP2,
PCBP1, ZFTA, RP11-290H9.2, CH17-270A2.2, CSPG4P10, VPS51, SH3BP1, CDC42BPB, MYADML2, MATN1, FAM86KP, RNASE3, CPSF1P1, REP15, ZNF516, SYNE3, FSD2, RAB43, TDH, PDPR, AC004840.8, ZFAT, MYH2, PDXDC1, RP1-317E23.6,
DISC1, SMURF2P1, CIC, KIF13B, AC007389.1, NOP53, LDC1P, C3orf80, FSTL5, RP11-574K11.31, ARIH2, RP11-23J9.6, HCAR2, BRPF3, RP11-307N16.6, CTD-2666L21.1, CCAR1, CRAMP1, PPFIA1, AC010642.2, AMPD2, NAA60, CD101, FBP2, C5orf67,
CSNK2A3, RPL21, ZNF518A, DDX39B, ATXN2L, OAZ3, AC136616.1, ZKSCAN7, AC213203.1, XKR7, RP11-643G16.4, AC016582.2, BEND3P3, HCAR3, RP11-73B2.6, H3-7, CCDC150P1, RBM15B, SIX5, AC005822.1, RACK1, RP11-885B4.2, RP11-100G15.12, HSD3BP5, AC092835.2,
RP11-113C12.4, EIF4A2, SLC22A23, LDHAL6FP, ENPP7P4, SCGB1A1, PBX2, LMTK2, ZBTB46, DEFB109D, KATNIP, CERS2, RCN1, PPP1R2P2, RP3-472M2.2, NKX6-2, FAM53C, RP11-795F19.5, FAM91A3P, OOSP1, RP11-723O4.3, KIAA1614, TSPEAR, RP11-403I13.9, RP11-141C7.5,
XX-FW81066F1.2, FUT4, H3P4, ST3GAL1P1, HCG22, RP11-346J10.2, ZNF705EP, RP11-69H7.2, MED28P7, LMAN1L, RP11-23J9.7, AF011889.5, FOXK1, FAM25A, RP11-1281K21.2, NUS1P2, BMS1P21, MUC22, SLC45A4, OS9, OR6M3P, RP11-330M2.4, E2F4, ZFP92, CH17-478G19.2,
RP11-212P7.1, RP11-248C1.3, PCBP2P1, MBLAC1, RPS21P4, JRK, EIF2AK3, AC007228.8, RP11-508N22.9, AC018735.1, ZNF785, RP11-342A23.1, RP4-614O4.11, RP11-1221G12.2, CTD-2285G11.1, PFN1P6, FAM238B, AL365273.1, RP11-84A14.6, GRAMD1A, RP11-157L3.6, PFN1P3, RPSAP41, RP11-603B24.2, PARG,
TSSK1B, AC243587.1, HMGN2P5, RP11-211G3.2, FBRS, PRIM2, RP11-741G21.1, GLUD1P6, FOXK2, TULP4, RP3-465N24.5, RP13-210D15.4, SPINK7, SALL2, WDTC1, SLC4A2, AC023908.1, HSFY2, GAN, RP11-15B24.3, SIGLEC12, CLCP1, ZNF322, RIPOR1, RP11-407P15.1,
AC130709.1, RP5-937E21.8, UBE2L2, SBF1, CRNN, RP11-343C2.7, SPPL2B, LINC03124, CLCA4, AC005779.2, NBPF1, RP11-403I13.4, RP11-403F21.4, RIOX1, IGKJ2, YTHDF3, SEPTIN7P6, HMGN2P38, SLC12A5, PSPC1P1, ZNF705A, CTD-2313N18.7, GHRL, ENPP7P1, RP11-25H11.1
